# PMC9532579-DataSheet1.xlsx-Table S2-PAX3 PAX3

Organism: Homo sapiens
Source: Enrichr library Rummagene transcription factors
Set type: gene sets mined from supplementary tables of open-access papers
Resource: https://rummagene.com/

Genes (10):
- PAX7 (paired box 7)
- PAX8 (paired box 8)
- PBX1 (PBX homeobox 1)
- PDGFB (platelet derived growth factor subunit B)
- PDGFRA (platelet derived growth factor receptor alpha)
- PDGFRB (platelet derived growth factor receptor beta)
- PML (PML nuclear body scaffold)
- PPARG (peroxisome proliferator activated receptor gamma)
- PRKACA (protein kinase cAMP-activated catalytic subunit alpha)
- PRKAR1A (protein kinase cAMP-dependent type I regulatory subunit alpha)

Study: PMC9532579
